microRNA set: TNFRSF1A
Species: Homo sapiens
Database: miEAA, NPInter mature

microRNAs (46):
hsa-miR-100-3p, hsa-miR-1180-3p, hsa-miR-125b-2-3p, hsa-miR-1266-5p, hsa-miR-1272, hsa-miR-1289, hsa-miR-138-2-3p, hsa-miR-142-3p, hsa-miR-181b-5p, hsa-miR-181d-5p, hsa-miR-1909-3p, hsa-miR-1914-3p, hsa-miR-194-5p, hsa-miR-1976, hsa-miR-2115-3p, hsa-miR-218-1-3p, hsa-miR-2278, hsa-miR-24-2-5p, hsa-miR-297, hsa-miR-29a-3p, hsa-miR-29b-2-5p, hsa-miR-29c-3p, hsa-miR-302b-3p, hsa-miR-302c-3p, hsa-miR-302d-3p,
hsa-miR-3126-3p, hsa-miR-3143, hsa-miR-3155a, hsa-miR-335-3p, hsa-miR-34a-3p, hsa-miR-34c-5p, hsa-miR-379-3p, hsa-miR-411-3p, hsa-miR-4251, hsa-miR-4253, hsa-miR-4280, hsa-miR-449a, hsa-miR-449b-3p, hsa-miR-484, hsa-miR-493-3p, hsa-miR-590-3p, hsa-miR-636, hsa-miR-643, hsa-miR-766-3p, hsa-miR-802, hsa-miR-922
